# Cardiovascular Diseases

Organism: Homo sapiens
Source: Enrichr library PhenGenI Association 2021
Set type: genes mapped to variants associated with a trait
Resource: https://www.ncbi.nlm.nih.gov/gap/phegeni

Genes (206):
ADCY9, ADGRF1, AGAP1, AMOTL1, ANKRD18EP, ANKS1B, ARFGAP1, ASZ1, ATP6V1B2, BACE1, BANK1, BOC, BPTF, BRINP1, C10orf90, C2CD5, CABYRP1, CACNA2D3, CAMK1D, CAMK1G, CARMIL3, CASC15, CASC18, CBLN2, CCDC179,
CCND2, CD300E, CMPK2, CNTNAP4, COL22A1, COL3A1, COLEC12, CRBN, CSMD1, CYTH1, DDX18P6, DHRS4L1, DIRC1, DMRT1, DNAH17-AS1, DOCK1, DPRXP7, DPYD, DYNC1I2, EDN2, EGR2, ESRRG, FABP5P10, FAM13C, FBXL17,
FLJ16779, FMN2, FZD7, GABRB1, GAPDHP71, GBE1, GFOD1, GPATCH2, GTSCR1, GULP1, HHAT, HMGB3P23, HMGN2P11, HNRNPA1P58, HNRNPA3P8, HNRNPRP2, HSPA12B, IFNG, IL26, IMP3P1, IRS1, IRX4, ITM2A, ITPRID2, JPH2,
KAT6B, KCNK5, KCNK9, KRT18P32, LETR1, LGR5, LHFPL1, LINC00290, LINC00487, LINC01243, LINC01310, LINC01344, LINC01376, LINC01422, LINC01488, LINC01500, LOC100506457, LOC101927078, LOC102724710, LRATD1, LZTS1, MAGEC2, MARK2P12, MDFI, MEPE,
MIPEPP2, MIR100, MIR205, MIR3169, MIR4300, MIR4757, MIR561, MIR7160, MIR8054, MIR924HG, MME, MPP7, MTND2P8, NBAS, NEUROD1, NFU1P2, NPL, NPM1P51, NPPB, NRBF2, NRSN1, NSG2, NTN4, NUDT9P1, OACYLP,
OPCML, OR11G1P, OR11P1P, OR2BH1P, OR9Q1, OSER1, PABPC1P10, PCDH20, PGAM1P5, PIGN, PLSCR5, PLXNA2, POC1B, PPP3CA-DT, PSAT1, PSD3, PSMA2P3, PTBP2, PTN, PTPRD-DT, RAB37, RBFOX3, REEP5, RFC3P1, RGS8,
RMP64, RNA5SP173, RNA5SP45, RND3, RNF214, RNY1P8, ROBO2, RPL12P40, RPL17P41, RPL18P9, RPL21P38, RPL21P71, RPL26P5, RPL35P8, RPL6P18, RPL7P30, RPL7P33, RPS26P13, RPS28P7, RPS7P5, RUFY3, SEMA3A, SH3GL2, SLC25A23, SLC39A8,
SLC44A5, SLIT3, SNAPC3, SNX7, SPANXN4, SPTLC1P2, ST13P3, STAC, SUMF1, TBC1D7, TBX22, TBX3, TENM4, THSD7A, TMEM106B, TPT1P9, TRK-TTT2-1, TSPAN8, UBA52P7, UNC13C, UQCRHP3, WNT2, WWOX, ZFHX3, ZNF32,
ZNF32-AS2, ZNF32-AS3, ZNF385D, ZNF485, ZNF532, ZNF648
